# threonine aldolase activity

Organism: Drosophila melanogaster
Source: Gene Ontology annotations
Aspect: molecular function
Evidence codes: ISS sequence or structural similarity

Catalysis of the reaction: L-threonine = glycine + acetaldehyde.

Genes annotated directly (1):
- CG10184 (uncharacterized protein): enables, ISS

Identifier: GO:0004793
Synonyms: L-threonine aldolase activity
Parent terms: is a aldehyde-lyase activity
Child terms with annotated genes: L-allo-threonine aldolase activity (1)
